# juvenile

Organism: Homo sapiens
Source: Harmonizome dataset GeneRIF Biological Term Annotations
Set type: biological term
Association: gene-biological term associations from literature-supported statements describing functions of genes
Measurement: association by literature curation

Physiologically immature or undeveloped stage. (BRENDA Tissue and Enzyme Source Ontology, BTO_0002168)

Genes (266):
SPP1, BGN, TNFRSF1B, SNRNP70, CNBP, PTX3, CD4, SOS1, RAF1, TNFSF13B, INVS, IL2RA, CDK6, HLA-DPB1, CCR5, KRAS, ZFYVE26, CLN3, MIR199A2, CFLAR, CXCL10, CLEC16A, MITF, NAPSA, HEXB,
CCL5, NRAS, EFHC1, FBN1, SYNJ1, ESR2, TNFAIP3, CLN5, CACNB4, FCER2, CD247, PINK1, SPRED1, RUNX1, IL18, NAA25, MIR183, MIR320C1, HLA-E, ABCA3, DNMT3A, SRSF2, MYOC, GFAP, ESR1,
IFNA1, MTHFR, CCL19, SMAD4, LACC1, LAIR1, ME2, BMP4, CBL, IL18RAP, CLCN1, SETBP1, ELANE, PTPN2, SLC6A4, FAS, EGFR, KIR2DS4, GABRA1, IGF2, OIT3, CD83, IL17A, PER2, KIR3DL2,
KIT, TNF, CCR4, IL10, TNFSF13, MIRLET7A1, TRPM2, PCNA, ATP1A3, BRCA2, ENO1, FUS, RPGRIP1, LCN2, TAP2, MIF, DICER1, VDR, IL6, FOXP3, CREB1, H19, S100A9, SEPTIN5, AIPL1,
HLA-A, MIR193B, TNFRSF11A, PRKN, ITLN1, TGFA, FGF2, FSHR, TGFB1, TNFRSF1A, CXCR3, EDN1, HJV, S100A8, STAT3, PTPN11, IL1B, SETX, VCAM1, IGHMBP2, HTT, BCL2, C19orf12, CRB1, CCL21,
GABRD, TNFRSF11B, DRD2, SIGMAR1, SPG11, SH2D2A, FCRL3, PTPN22, VTCN1, LTA, MDM2, IL18BP, ICAM1, ASXL1, IFNG, SHOC2, ATP13A2, NACA, S100A12, MBL2, GJD2, IRF5, CDH3, TIMP1, HAMP,
SERPINA12, HLA-DRB1, DSP, VEGFA, CSF2, CYP1B1, CTSH, TP53, CCR7, MIR199A1, CXCL11, DNAJC6, SCN1A, SIPA1, MMP3, CCL3, PTGS2, STAT4, SLC22A6, TET2, PAFAH1B1, AGER, CASP3, PIK3CD, CASR,
CHIT1, PROZ, ANXA2, GAD2, CIITA, NOS2, CHRNA4, CRP, PAX3, OPTN, DPP4, HFE, PRF1, RAB27A, HSPD1, ADRB2, MAPT, NPC1, BMPR1A, MICA, IL23R, UNC13D, CBLIF, GPI, MIR146A,
AURKA, DEK, GZMB, TRAF1, IL13, PTEN, NPC2, KCNQ3, STAT5A, RORC, C4A, HLA-B, BCHE, SPECC1, BRD2, IL1A, FOXL2, GSTT1, C5, TNFSF11, RPE65, CRYAB, RS1, CTNNB1, TAP1,
TRG, GUCY2D, HLA-DQB1, UMOD, SLC26A2, CR2, SCN9A, CHRNA7, UCP2, TNFSF10, CXCR6, BIRC5, HMGB1, CXCL9, JAK2, TRA, NPHP1, TREM1, COMP, POSTN, ANTXR2, HMOX1, CXCL16, ALS2, CLOCK,
ENTPD1, ERAP1, NF1, ATP1B2, GC, CD163, HLA-G, MYH11, EFHC2, RETN, HLA-DQA1, TPP1, TSFM, BMP6, CD14, CXCL8
